microRNA set: CAMKV
Species: Homo sapiens
Database: miEAA, NPInter precursor

microRNAs (2):
- hsa-mir-26a-1
- hsa-mir-30c-1
